Organism: Gallus gallus
Source: miRDB v6.0
Method: targets predicted by MirTarget, scored from 50 to 100; a score above 80 is most likely real

Predicted targets, score 80 to 90 (21):
AGRN, ANKFY1, ANKRD28, ARHGAP42, ASRGL1, AZI2, CARD8, FOS, ITIH5, KIF3A, LRRC55, MAPKAPK2, NKTR, NREP, RAB8A, RBM17, SHISA9, SOCS2, SYT17, TEAD1, USP40

Predicted targets, score 90 to 100 (3):
- GRIA1 (glutamate ionotropic receptor AMPA type subunit 1)
- LRATD1 (LRAT domain containing 1)
- CNTN3 (contactin 3)

Transcript models since retired from RefSeq, score 80 or more (23):
- XM_004946817
- XM_015286040
- XM_015302343
- XM_015281788
- XM_015279759
- XM_418494
- XM_015281146
- XM_004939076
- XM_015295971
- XM_015293227
- XM_015289072
- XM_004946810
- XM_015284794
- XM_015291341
- XM_015281144
- XM_015281261
- XM_015293226
- XM_015286039
- XM_015293756
- XM_015291502
- XM_015285962
- XM_015289068
- XM_004946815

microRNA: gga-miR-490-5p
